response to nutrient (GO:0007584)
Rattus norvegicus, miEAA, GO Annotations indirect mature

microRNAs (27):
rno-miR-206-3p, rno-miR-21-3p, rno-miR-26a-5p, rno-miR-34a-5p, rno-miR-290, rno-miR-664-3p, rno-miR-17-5p, rno-miR-351-5p, rno-miR-203a-3p, rno-miR-29b-3p, rno-miR-15b-5p, rno-miR-16-5p, rno-miR-155-5p, rno-miR-27a-3p, rno-miR-144-3p, rno-miR-125a-5p, rno-miR-27b-3p, rno-miR-26b-5p, rno-miR-212-3p, rno-miR-132-3p, rno-miR-320-3p, rno-miR-378a-3p, rno-miR-216a-5p, rno-miR-338-3p, rno-miR-1-3p,
rno-miR-21-5p, rno-miR-182
